microRNA: gga-miR-30a-5p
Species: Gallus gallus
Database: miRDB v6.0
Method: targets predicted by MirTarget, scored from 50 to 100; a score above 80 is most likely real

Predicted targets, score 80 to 90 (238):
SEMA6B, RHOG2, ZBTB18, SEC61A2, ATRN, ZMYND8, NF1, AACS, TBL1XR1, RABGAP1, TMCO3, AIDA, RASA2, TMEM41B, CAPN7, SIX1, CEP170B, SHISA2, GABRA1, OGN, CCDC88A, CACNB2, SH2B3, MTMR9, PTPRM,
NUS1, UBE2D3, TCFL5, ZBTB10, CYP1B1, NAV3, F2R, CEP19, KLF9, ZNF592, SYP, NBN, GLCE, PUS10, SOX13, RAP2A, LSM14B, STIL, PPID, RAP1B, MIEF2, AQP3, PKNOX2, IL1RAPL2, PTPDC1,
FAM110B, FA2H, LATS2, PTP4A1, NUFIP2, RFX7, LGR5, INPP5F, ATL2, CEP112, AKT1, SSH2, ARHGEF3, STK10, SMAP1, RCOR1, TMEFF1, HOXA1, BORA, EPC2, SIK3, PCDH17, DNAJC13, SNAP47, ESM1,
PDCD5, LOC100857197, FBXL17, NABP1, SATB1, BCOR, SLIT1, NR6A1, NR3C1, CSNK1A1, PRPF40A, SGCD, GXYLT1, A1CF, DGKQ, CERT1, SACK1F, MTTP, SNAI2, FAM46D, RBFOX1, PANK3, EED, HMGB3, PLXNA2,
DDX11, LONRF1, MICU2, G3BP2, ELOVL5, RAI14, CARS, CBX7, PLCXD3, NTRK2, RNF220, ARID4B, SEMA3A, WIPF1, PDCD10, CDCP1, GPR180, PHACTR2, MAPK1IP1L, SLC35A3, ARHGEF6, QKI, CAPN5, BNC2, RIT1,
PTPN2, RALYL, SALL4, TLL2, PNPLA3, GPATCH11, B4GALT6, SOS1, PTPN13, ASXL3, RXFP1, ESYT3, MTMR8, TXNDC5, PGRMC1, SOCS3, AGR2, SLC18A2, SLC35F3, TRIM23, SH3BGRL, FUCA2, PUS7L, YPEL2, VPS26B,
SAMD8, LOC107051846, PLCH1, ATAD2B, SCN8A, MAML1, GRB10, RAPGEF2, NALCN, RGS9BP, DCUN1D4, NCBP2, SEMA6D, HMG20A, THRB, PARG, PDSS1, GLCCI1, DZIP1, SPATA6, LOC101748521, TENM1, IP6K3, BTBD10, RASEF,
PARK2, SACK1B, PIP4K2B, MEX3D, ALG1, TMEM47, LOC427933, DLG5, TAOK1, ALG10, GALNT2, RNF114, TRIO, UBN2, MIER2, MOB4, MFSD6, SLC25A25, LY86, PJA2, RHBDD2, ADGRA2, CACHD1, EPHA10, MAP3K13,
SERAC1, PARVB, SEPTIN4, ASPA, EPG5, TYR, SOX30, WDR44, DCLRE1A, ATP2A2, FOXO6, TMOD2, CETN2, SLCO5A1, PAWR, CACYBP, HSPD1, TRIM2, ATP2B1, POLR3G, RAB8A, RNF14, MYO16, KCNQ5, KLF13,
YTHDF2, UBE2V2, BOD1, ARL6IP5, SOX3, LRRC8D, KLHL32, ZNF365, DEPDC1, SUPT3H, INO80D, ELMOD2, RAB23

Predicted targets, score 90 to 100 (247):
C2CD2, UBE3C, LIN28B, CRKL, ZNF608, NRG3, NDEL1, RNF165, STOX2, RRAD, CCNK, NR5A2, CYRIA, PRICKLE1, BICDL1, AP3S1, FGD6, DDAH1, GYG2, CHL1, NAALADL2, KSR1, PHTF2, ESCO1, PPP1R9A,
PPP1R12A, NDNF, WWP1, STX2, DPYSL2, PCGF3, HCFC2, CAND1, ITPK1, PAPOLB, CDC37L1, PLPPR4, CUL2, ZDHHC21, SON, DESI2, MAST4, SSBP2, RASGEF1B, NEIL3, PLXNC1, SRP54, ROPN1L, RUNX3, FIGN,
ORAI2, PROSER1, NCAM1, KLHL20, SLC1A2, KIF3B, CADM2, HDAC9, STAC, BNIP3L, DLGAP4, WDR7, ADAMTS6, TDG, KLHL42, PPP3R1, RORA, KLF10, ARHGAP11B, DENND4A, YOD1, SRSF7L, ANKRD26, XPO1, RTKN2,
GFPT2, PPIP5K2, RASD1, YAF2, TENT5A, NADK, FST, SGCB, LRCH2, PLAGL2, NT5C1B, NRBF2, MARCHF8, FHIP2A, LRRC17, CHKA, DLL4, ADGRD1, EML4, MANEAL, FRZB, ZCCHC24, MAP3K7, MAN1A2, TRABD,
TNFRSF19, NFATC3, ADAMTS5, NT5E, ZCCHC2, CCDC6, SHOC2, ABRACL, LARP1B, VRK1, TWF1, GALNT7, MAD2L1BP, TFDP1, PSMD5, ANAPC10, NAPEPLD, RFX6, TMCC1, BECN1, REEP3, ACTC1, SOCS1, PRDM1, KIAA0930,
GRHL1, LHX8, SPAST, CHST1, TTLL7, CPSF6, FNIP2, GATM, ADRA1D, HSFX2, SLC7A10, ATOSA, ATP6V1C1, ERG, SRD5A1, THAP12, RASA1, GIGYF2, VAT1L, PPTC7, NR4A2, MMD, RHOB, PGP, LNPK,
ZDHHC17, BRD10, OTUD6A, PAXBP1, IRF4, CNOT9, EPB41L3, SETD5, FAM199X, KLHL28, CHD1, SEC23A, PDE7A, TAF4B, NEDD4, CARF, GDNF, ARID4A, ATVR1, SCN2A, GCLC, SCN5A, ZNF521, SNX16, DCBLD1,
CSMD3, CAPZA1, GLIPR2, SETD7, TRIL, MIER3, ABAT, ANKHD1, MBNL3, ZNRF1, PNISR, PDIA5, PPP3CA, PIP4K2A, KCTD7, TBC1D2B, GPR160, MARCHF1, APBA1, LARGE1, ADGRA3, CD99L2, UBAC1, LANCL3, EDNRA,
FAM124A, LGI1, PPARGC1A, TBC1D15, SCAMP4, ZNF827, STK17B, LRRC40, BNC1, CCNT2, CBLB, ANKRD17, GALNT1, GSKIP, ADCY7, KDM3A, WNT8A, STIM2, TENM3, LRP6, GNG10, FAM91A1, SCN3A, UBE2J1, SLC30A4,
LOC422106, HIC2, TM9SF2L, CALD1, ADAMTS9, CLOCK, ZNF488, CHD7, SP4, TTPA, CHSY1, FZD3, KMT2C, HBS1L, SLC4A7, AMOTL2, R3HDM1, IRX4, PFN2, STK39, SLC35F4, EDEM3

Transcript models since retired from RefSeq, score 80 or more (325):
XM_015281048, XM_015292523, XM_015294032, XM_015294589, XM_415769, XM_015278245, XM_418719, XM_015281029, XM_015282815, XM_003640497, XM_015286588, XM_416008, XM_015281657, XM_015300012, XM_015296290, XM_015292214, XM_015293518, XM_015287866, XM_015297936, XM_001234746, XM_015284829, NM_204265, XM_015290134, XM_015275786, XM_015281228,
XM_015281400, XM_015291901, XM_015289631, XM_015279225, XM_015276104, XM_015289911, XM_015280667, XM_004942633, XM_015288384, XM_015281423, XM_015291899, XM_015288380, XM_015295785, XM_015300015, XM_015278247, XM_015281338, XM_004945338, XM_015282804, XM_015275136, XM_015274758, XM_015291967, XM_015281920, XM_015290878, XM_004936566, XM_015275135,
XM_015276503, XM_015281323, XM_015285293, XM_015284488, XM_004936967, XM_015281227, XM_015285327, XM_015285083, XM_015293945, XM_015276927, XM_015291898, XM_015285697, XM_015290131, XM_015293519, XM_015282797, XM_015276555, XM_015282485, XM_015287389, XM_422352, XM_015282582, XM_015293158, XM_015276517, XM_015290220, XM_015275735, XM_015285325,
XM_004937722, XM_015297933, XM_015282684, XM_015281424, XM_015278888, XM_015292524, XM_015285323, XM_015287343, XM_015275137, XM_004945340, XM_015276371, XM_015281427, XM_015291940, XM_015288794, XM_004941185, XM_015291665, XM_015275138, XM_015281224, XM_015292209, XM_015281229, XM_015282802, XM_015280325, XM_015287860, XM_004946673, XM_415853,
XM_015294594, XM_015288799, XM_015285326, XM_015281040, XM_015292248, XM_015297001, XM_015301124, XM_015291057, XM_015283791, XM_015285322, XM_015295845, XM_015291941, XM_015275134, XM_015281336, XM_422725, XM_004941182, XM_015290229, XM_015284051, XM_015274753, XM_015292212, XM_015282763, XM_015277581, XM_015291966, XM_004941184, XM_015278887,
XM_015289393, XM_015286586, XM_015288805, XM_015277387, XM_015282543, XM_416117, XM_015279525, XM_015291902, XM_015278253, XM_015278889, XM_015275736, XM_015291947, XM_015278254, XM_015282814, XM_015281226, XM_015282800, XM_015283899, XM_015290375, XM_004941226, XM_015294493, XM_413805, XM_015287456, XM_015289630, XM_004946854, XM_015276553,
XM_015290670, XM_015295846, XM_015297934, XM_015289636, XM_004935478, XM_015278248, XM_015276499, XM_015287921, XM_015291900, XM_015288381, XM_015298043, XM_015275139, XM_004939868, XM_015285284, XM_004937723, XM_015294568, XM_015284677, XM_420402, XM_015282680, XM_004937731, XM_419890, XM_421946, XM_004939343, XM_015285438, XM_422137,
XM_015287771, XM_004945080, XM_015285439, XM_015291052, XM_015290132, XM_015276556, XM_015299519, XM_004937725, XM_015276500, XM_015282801, XM_015295709, XM_015289907, XM_015298118, XM_015296394, XM_418870, XM_015291937, XM_015291943, XM_015278639, XM_420039, XM_015285321, XM_015287865, XM_015278243, XM_015287868, XM_004938794, XM_015294033,
XM_015276370, XM_015285295, XM_015276175, XM_015280105, XM_004945336, XM_004942276, XM_004944723, XM_015278509, XM_015288654, XM_015300256, XM_015290999, XM_015284681, XM_015300016, XM_015281390, XM_015287342, XM_015295784, NM_001031236, XM_015282570, XM_015291945, XM_015294110, XM_015288652, XM_015289358, XM_015291942, XM_015285297, XM_015290497,
XM_015278214, XM_015278496, XM_015282682, XM_015300252, XM_015294595, XM_015276502, XM_015291140, XM_015284841, XM_015277389, XM_015297011, XM_015278249, XM_015281230, XM_004945308, XM_015276174, XM_015298041, XM_015292210, XM_015282686, XM_015298036, XM_015284053, XM_015294593, XM_015296702, XM_015288442, XM_015281325, XM_015281223, XM_015281043,
XM_015296103, XM_015288602, XM_015294113, XM_015286366, XM_015283299, XM_004941065, XM_015298037, XM_015285296, XM_015281790, XM_015290881, XM_015298035, XM_015281426, XM_015294111, XM_015287468, XM_004937533, XM_015288603, XM_004938330, XM_015276516, XM_015281921, XM_015276060, XM_015281573, XM_015291944, XM_015276055, XM_015296701, XM_015288382,
XM_015287862, XM_015282324, XM_015288379, XM_015291975, XM_015289633, XM_015281430, XM_015294488, XM_015282803, XM_015276056, XM_015275133, XM_015275703, XM_015290133, XM_417306, XM_015281656, XM_015298040, XM_015278255, XM_419832, XM_015281222, XM_015289621, XM_015285324, XM_015282683, XM_015296458, XM_015280187, XM_015289356, XM_015288827,
XM_015281326, XM_015287867, XM_015287861, XM_015288813, XM_004943933, XM_015298038, XM_015278246, XM_003642990, XM_015287863, XM_004949695, XM_015276519, XM_015285328, XM_015276501, XM_015294492, XM_015290619, XM_015298034, XM_015278653, XM_015290127, XM_015282565, XM_003640519, XM_015291879, XM_015289635, XM_015298033, XM_015289634, XM_015276054
